GO term: inositol trisphosphate metabolic process
Species: Sus scrofa
Database: Gene Ontology annotations
Description: The chemical reactions and pathways involving myo-inositol phosphate, 1,2,3,4,5,6-cyclohexanehexol, with three phosphate groups attached.
Identifier: GO:0032957
Synonyms: inositol trisphosphate metabolism; IP3 metabolic process; IP3 metabolism
Parent terms: is a inositol phosphate metabolic process
Aspect: biological process
Evidence codes: IEA electronic annotation

Genes annotated directly (2):
- IPMK (inositol polyphosphate multikinase): involved in, IEA
- ITPK1 (inositol-tetrakisphosphate 1-kinase): involved in, IEA
